# Hereditary Optic Atrophies

Organism: Rattus norvegicus
Source: Rat Genome Database disease ontology annotations
Evidence codes: ISO sequence orthology

Hereditary conditions that feature progressive visual loss in association with optic atrophy. Relatively common forms include autosomal dominant optic atrophy (OPTIC ATROPHY, AUTOSOMAL DOMINANT) and Leber hereditary optic atrophy (OPTIC ATROPHY, HEREDITARY, LEBER).

Genes annotated directly (4):
- mt-Nd6 (NADH dehydrogenase 6, mitochondrial): ISO from CTD PMID:10072046
- Gucy2e (guanylate cyclase 2E): ISO from ClinVar PMID:25741868
- Cask (calcium/calmodulin dependent serine protein kinase): ISO PMID:9722958
- mt-Nd4 (NADH dehydrogenase 4, mitochondrial): ISO from CTD PMID:11695835

Further genes annotated to more specific terms (60):
- Iqcb1 (IQ motif containing B1)
- mt-Co3 (cytochrome c oxidase III, mitochondrial)
- Cep290 (centrosomal protein 290)
- mt-Cytb (cytochrome b, mitochondrial)
- Rdh12 (retinol dehydrogenase 12)
- Cep164 (centrosomal protein 164)
- Cdk13 (cyclin-dependent kinase 13)
- Mief1 (mitochondrial elongation factor 1)
- Tmem126a (transmembrane protein 126A)
- Wdr19 (WD repeat domain 19)
- Sdccag8 (SHH signaling and ciliogenesis regulator SDCCAG8)
- mt-Nd3 (NADH dehydrogenase 3, mitochondrial)
- Cisd2 (CDGSH iron sulfur domain 2)
- Rp1 (RP1, axonemal microtubule associated)
- Parl (presenilin associated, rhomboid-like)
- Mfn2 (mitofusin 2)
- mt-Co1 (cytochrome c oxidase I, mitochondrial)
- mt-Atp6 (ATP synthase 6, mitochondrial)
- mt-Nd5 (NADH dehydrogenase 5, mitochondrial)
- Dnm1l (dynamin 1-like)
- Nphp4 (nephrocystin 4)
- Wfs1 (wolframin ER transmembrane glycoprotein)
- Apoa4 (apolipoprotein A4)
- Rtn4ip1 (reticulon 4 interacting protein 1)
- Ssbp1 (single stranded DNA binding protein 1)
- Ttc21b (tetratricopeptide repeat domain 21B)
- mt-Nd2 (NADH dehydrogenase 2, mitochondrial)
- Fdxr (ferredoxin reductase)
- Tp53 (tumor protein p53)
- Lrat (lecithin retinol acyltransferase)
- Cdk19 (cyclin-dependent kinase 19)
- Ndufs2 (NADH:ubiquinone oxidoreductase core subunit S2)
- Antxr1 (ANTXR cell adhesion molecule 1)
- Aco2 (aconitase 2)
- Opa3 (outer mitochondrial membrane lipid metabolism regulator OPA3)
- Il1a (interleukin 1 alpha)
- Rpgrip1 (RPGR interacting protein 1)
- Wdr45 (WD repeat domain 45)
- Tmem218 (transmembrane protein 218)
- mt-Nd4l (NADH dehdrogenase 4L, mitochondrial)
- Prps1 (phosphoribosyl pyrophosphate synthetase 1)
- Rpe65 (retinoid isomerohydrolase RPE65)
- Vwde (von Willebrand factor D and EGF domains)
- mt-Nd1 (NADH dehydrogenase 1, mitochondrial)
- Nphp1 (nephrocystin 1)
- Mcat (malonyl-CoA-acyl carrier protein transacylase)
- Opa1 (OPA1, mitochondrial dynamin like GTPase)
- Dnajc30 (DnaJ heat shock protein family (Hsp40) member C30)
- Afg3l2 (AFG3 like matrix AAA peptidase subunit 2)
- Yme1l1 (YME1-like 1 ATPase)
- Il1b (interleukin 1 beta)
- Tbce (tubulin folding cofactor E)
- Mecr (mitochondrial trans-2-enoyl-CoA reductase)
- Prickle3 (prickle planar cell polarity protein 3)
- Ndufaf5 (NADH:ubiquinone oxidoreductase complex assembly factor 5)
- Ddhd2 (DDHD domain containing 2)
- Ift54 (intraflagellar transport 54)
- Sod2 (superoxide dismutase 2)
- Ephx1 (epoxide hydrolase 1)
- Nr2f1 (nuclear receptor subfamily 2, group F, member 1)

Identifier: DOID:9005850
Synonyms: Hereditary Optic Atrophy
Parent terms: is a optic atrophy; is a Nervous System Heredodegenerative Disorders; is a Hereditary Eye Diseases
Child terms with annotated genes: Senior-Loken syndrome (11); auditory neuropathy and optic atrophy (1); optic atrophy 12 (3); Charcot-Marie-Tooth disease X-linked recessive 5 (1); dominant optic atrophy plus syndrome (1); optic atrophy 3 (1); optic atrophy 10 (1); optic atrophy 11 (1); optic atrophy 7 (1); optic atrophy 5 (1); optic atrophy 1 (2); optic atrophy 9 (1); optic atrophy 2 (1); Bosch-Boonstra-Schaaf optic atrophy syndrome (1); GAPO syndrome (1); Wolfram syndrome (4); Leber hereditary optic neuropathy (29); Optic Atrophy 16 (1); Progressive Encephalopathy with Amyotrophy and Optic Atrophy (1); Optic Atrophy 13 (1); Optic Atrophy 15 (1); Optic Atrophy 14 (1)
